# positive regulation of adaptive immune memory response

Organism: Homo sapiens
Source: Gene Ontology annotations
Aspect: biological process
Evidence codes: IMP mutant phenotype

Any process that activates or increases the frequency, rate or extent of adaptive immune memory response.

Genes annotated directly (1):
- CD81 (CD81 molecule): involved in, IMP PMID:20237408

Identifier: GO:1905676
Synonyms: up regulation of adaptive immune memory response; up-regulation of adaptive immune memory response; upregulation of adaptive immune memory response
Parent terms: is a positive regulation of adaptive immune response; is a regulation of adaptive immune memory response
Regulates: positively regulates adaptive immune memory response
